negative regulation of delayed rectifier potassium channel activity
Mus musculus, Gene Ontology annotations

Any process that stops, prevents or reduces the frequency, rate or extent of delayed rectifier potassium channel activity.

Identifier: GO:1902260
Synonyms: down regulation of delayed rectifier potassium channel activity; down-regulation of delayed rectifier potassium channel activity; downregulation of delayed rectifier potassium channel activity
Parent terms: is a regulation of delayed rectifier potassium channel activity; is a negative regulation of voltage-gated potassium channel activity
Aspect: biological process
Evidence codes: IMP mutant phenotype; ISO sequence orthology; ISS sequence or structural similarity

Genes annotated directly (4):
- Ank3 (ankyrin 3, epithelial): involved in, IMP PMID:23903368
- Kcnab1 (potassium voltage-gated channel, shaker-related subfamily, beta member 1): involved in, ISO
- Kcnq1 (potassium voltage-gated channel, subfamily Q, member 1): involved in, ISO
- Mtnr1b (melatonin receptor 1B): involved in, ISO

Genes annotated directly: involved in, ISS; ISO (4):
- Kcne1 (potassium voltage-gated channel, Isk-related subfamily, member 1)
- Kcnrg (potassium channel regulator)
- Kcne3 (potassium voltage-gated channel, Isk-related subfamily, gene 3)
- Kcne2 (potassium voltage-gated channel, Isk-related subfamily, gene 2)
